Organism: Mus musculus
Source: miEAA, GO Annotations indirect mature

microRNAs (18):
- mmu-let-7b-5p
- mmu-miR-106a-5p
- mmu-miR-106b-5p
- mmu-miR-124-3p
- mmu-miR-125a-5p
- mmu-miR-125b-5p
- mmu-miR-15a-5p
- mmu-miR-17-5p
- mmu-miR-181a-5p
- mmu-miR-20a-5p
- mmu-miR-223-3p
- mmu-miR-24-3p
- mmu-miR-376b-3p
- mmu-miR-487b-3p
- mmu-miR-541-5p
- mmu-miR-7b-5p
- mmu-miR-9-5p
- mmu-miR-93-5p

microRNA set: negative regulation of inflammatory response to wounding (GO:0106015)
